# phosphatidylcholine binding

Organism: Danio rerio
Source: Gene Ontology annotations
Aspect: molecular function
Evidence codes: IBA biological aspect of ancestor

Binding to a phosphatidylcholine, a glycophospholipid in which a phosphatidyl group is esterified to the hydroxyl group of choline.

Genes annotated directly: enables, IBA (8):
esyt1a, esyt1b, esyt2a, esyt2b, esyt3, pcyt1bb, pitpnab, pitpnb

Identifier: GO:0031210
Parent terms: is a phospholipid binding; is a cation binding; is a quaternary ammonium group binding
